# PI(20:3(8Z,11Z,14Z)/20:3(8Z,11Z,14Z))

Organism: Homo sapiens
Source: Harmonizome dataset HMDB Metabolites of Enzymes
Set type: metabolite
Association: protein-metabolite associations by manual literature curation
Measurement: association by literature curation

Genes (80):
ACAP1, ASAP1, ATP10A, ATP10B, ATP10D, ATP11A, ATP11B, ATP11C, ATP8A1, ATP8A2, ATP8B1, ATP8B2, ATP8B3, ATP8B4, ATP9A, CAVIN2, INPP5D, INPPL1, PIGA, PIGB, PIGC, PIGF, PIGG, PIGH, PIGL,
PIGM, PIGN, PIGO, PIGQ, PIGS, PIGT, PIGU, PIGV, PIGW, PIGX, PIGY, PIGZ, PIK3C3, PIK3CA, PIK3CB, PIK3CD, PIK3CG, PIP4P1, PIP4P2, PISD, PITPNA, PITPNB, PITPNC1, PITPNM1, PITPNM2,
PITPNM3, PLA1A, PLCB1, PLCB2, PLCB3, PLCB4, PLCD1, PLCD3, PLCD4, PLCE1, PLCG1, PLCG2, PLCH1, PLCH2, PLCXD1, PLCXD2, PLCXD3, PLCZ1, PLEKHA8, PLSCR1, PLSCR2, PLSCR3, PLSCR4, PLSCR5, PLTP,
PREX1, PTDSS1, PTDSS2, PTEN, TPTE2

Link: http://www.hmdb.ca/metabolites/HMDB09892
